# TurA-1 iModulon

Organism: Pseudomonas putida KT2440
Source: iModulonDB, dataset precise321
Method: independent component analysis of an RNA expression compendium
Expression variance explained: 4.05%

Member genes:
- PP_3775: putative sarcosine oxidase [Amino acid transport and metabolism]
- PP_3776: putative permease (RarD protein) [Function unknown]
- PP_3777: conserved protein of unknown function [Translation, ribosomal structure and biogenesis]
- proC (PP_3778): Pyrroline-5-carboxylate reductase [Amino acid transport and metabolism]
- PP_3780: conserved protein of unknown function
- PP_3781: Oxygen-independent Coproporphyrinogen III oxidase family protein [Coenzyme transport and metabolism]
- PP_3782: conserved protein of unknown function [Secondary metabolites biosynthesis, transport, and catabolism]
- syrB (PP_3783): syringomycin biosynthesis enzyme 2 [Secondary metabolites biosynthesis, transport, and catabolism]
- PP_3784: conserved protein of unknown function [Translation, ribosomal structure and biogenesis]
- PP_3785: conserved protein of unknown function
- aspC (PP_3786): aminotransferase [Amino acid transport and metabolism]
- PP_3787: conserved protein of unknown function [Lipid transport and metabolism]
- PP_3788: putative Non-ribosomal peptide synthetase [Secondary metabolites biosynthesis, transport, and catabolism]
- PP_5628: conserved protein of unknown function
- PP_3789: putative Efflux transporter [Carbohydrate transport and metabolism]
- PP_3790: diaminopimelate epimerase [Amino acid transport and metabolism]
- metK (PP_4967): methionine adenosyltransferase [Coenzyme transport and metabolism]

Regulator: TurA
Function: Biosynthesis of lipodepsinonapeptide phytotoxins
Category: Secondary metabolite
Overlap with the known regulon: precision 94%, recall 7%
